# phosphoprotein phosphatase activity (GO:0004721)

Organism: Caenorhabditis elegans
Source: WormEnrichr library GO Molecular Function GeneRIF
Set type: genes linked to the term through PubMed papers that mention both

Genes (33):
cdc-14 cdc-25.1 cdc-25.2 cdc-25.3 cdc-37 ces-1 crh-1 crtc-1 cul-2 fem-1 fem-2 fem-3 gmeb-1 gsp-1 gsp-2 hsp-90 let-502 lin-23 mei-1 mel-11 nhx-2 nmy-1 nmy-2 pbo-1 ppfr-1
pph-4.1 pph-5 scpl-1 ssup-72 tax-6 tra-1 unc-89 zen-4
